ATPase-coupled transmembrane transporter activity
Candidozyma auris, Gene Ontology annotations

Primary active transporter of a solute across a membrane, via the reaction: ATP + H2O = ADP + phosphate, to directly drive the transport of a substance across a membrane. The transport protein may be transiently phosphorylated (P-type transporters), or not (ABC-type transporters and other families of transporters). Primary active transport occurs up the solute's concentration gradient and is driven by a primary energy source.

Identifier: GO:0042626
Synonyms: ATP-coupled transmembrane transporter activity; ATP-dependent transmembrane transporter activity; ATPase activity, coupled to transmembrane movement of substances
Parent terms: is a primary active transmembrane transporter activity; is a ATP-dependent activity
Child terms with annotated genes: protein-transporting ATPase activity (1); ATPase-coupled monoatomic cation transmembrane transporter activity (36); ATPase-coupled ion transmembrane transporter activity (18); P-type transmembrane transporter activity (3); ABC-type transporter activity (21)
Aspect: molecular function
Evidence codes: IEA electronic annotation

Genes annotated directly: enables, IEA (23):
B9J08_004452, CDR1, CDR2, CDR4, CJI97_000167, CJI97_000479, CJI97_000507, CJI97_001481, CJI97_001551, CJI97_001635, CJI97_001933, CJI97_001995, CJI97_002560, CJI97_002759, CJI97_003398, CJI97_003738, CJI97_003880, CJI97_003905, CJI97_004494, CJI97_004516, CJI97_004997, CJI97_005706, SNQ2

Further genes annotated to more specific terms (54):
- B9J08_001774
- CJI97_000885
- CJI97_002751
- CJI97_004686
- B9J08_001677
- B9J08_002491
- CJI97_005432
- B9J08_002699
- B9J08_005430
- CJI97_000177
- B9J08_002823
- B9J08_002146
- B9J08_001005
- CJI97_003739
- CJI97_000435
- B9J08_004933
- CJI97_002035
- B9J08_001899
- STE6
- B9J08_003663
- CJI97_001889
- CJI97_002435
- B9J08_003832
- B9J08_001724
- B9J08_004913
- B9J08_000867
- CJI97_000855
- CJI97_004407
- B9J08_000032
- B9J08_005285
- CJI97_000027
- B9J08_002706
- B9J08_003323
- B9J08_003808
- CJI97_001729
- B9J08_000969
- B9J08_001784
- CJI97_001025
- B9J08_001150
- B9J08_001360
- CJI97_000025
- CJI97_001356
- B9J08_002232
- CJI97_002980
- CJI97_002879
- CJI97_000988
- B9J08_002173
- CJI97_002911
- B9J08_002388
- B9J08_004430
- B9J08_005509
- B9J08_000657
- CJI97_002554
- CJI97_001608
